Organism: Caenorhabditis elegans
Source: WormEnrichr library PPI Hubs BioGRID 2018
Set type: interaction partners of the named gene

Genes (11):
- asp-2 (Peptidase A1 domain-containing protein)
- cnx-1 (Calnexin)
- cyc-2.1 (Cytochrome c 2.1)
- dbd-2 (DB domain-containing protein)
- ile-2 (L-type lectin-like domain-containing protein)
- ipmk-1 (Kinase)
- lon-1 (Protein lon-1;SCP domain-containing protein)
- oma-2 (CCCH-type zinc finger protein oma-2)
- phat-4 (ShKT domain-containing protein)
- Y39B6A.1 (Histidine-rich glycoprotein-like)
- Y7A5A.1 (Delta(24)-sterol reductase)

Gene list: mes-4
